Transcription factor: NR1D2 (nuclear receptor subfamily 1 group D member 2)
Species: Homo sapiens
Database: ChEA3 tissue library, circulatory
Content: genes co-expressed with the factor in samples of this tissue

Co-expressed genes (300):
DZIP3, JMY, NAB1, ARHGAP12, EPC2, NCOA2, ZNF197, FBXO25, ZNF25, ZNF528, ZNF148, SSPN, STX17, NR3C1, ZNF441, ABCA9, CYP4V2, TRIM4, RNASEL, DYNC2H1, MIA3, OSBPL8, PRKG1, IFT80, OXR1,
TUBE1, KCTD18, ATXN1, ZMYND11, SH3YL1, BCLAF3, IGIP, PURA, SCRN3, FPGT, FRS2, ZBTB41, KIAA0232, KLF12, ZDHHC17, FER, MDFIC, SHOC2, SIAH1, SERINC1, ZNF248, OGA, DENND1B, KIZ, PBX1,
TRIQK, ANKAR, ZNF615, KAT6B, USP33, TRAPPC6B, ABCA8, PER3, RELCH, PPM1A, DDR2, CCDC144BP, ZNF605, ADD3, ZNF736, VPS13A, DTWD1, ZNF577, LHFPL6, MXI1, ZNF594, TTBK2, FBXL4, BEND6, RGPD8,
NEK1, ZRANB1, GOPC, CREBL2, AHR, PJA2, KIDINS220, ACADSB, SNX13, TRPC1, KRIT1, TRIM23, RUFY3, BMPR1A, FAM13B, ZNF226, EEIG2, NHS, WDR5B, PPIP5K2, RALGAPA1, PLEKHA5, TRANK1, PPP1R12A, PSD3,
SPEF2, CATSPERT, CCDC14, PRDM5, DYRK2, TXNDC16, ZNF417, TAB3, RP11-12A20.7, ZNF44, FBXL3, MAN1A1, ZNF134, TCP11L2, LGR4, MAP4K3, MIER3, EMC2, RABGAP1L, CEP162, ATG2B, PDGFRA, BICRAL, AP4E1, PPFIA1,
TRPM7, PLGLB1, PTCD2, TMEM47, ZNF225, YAP1, IRAK1BP1, ZNF559-ZNF177, PEX1, SETDB2, FBXO3, TBC1D32, UGGT2, LNPK, PYGO1, ALMS1, CYBRD1, RAD50, RANBP3L, TOR1AIP1, EPS8, STAG1, KMT5B, TRIM2, MAP9,
ZNF780B, C21orf91, APLF, PPP2R2B, TFDP2, ZNF280D, PHTF2, CHD6, ZNF160, ERBIN, SPAG16, ZHX1, MLH3, LPGAT1, ANGEL2, CEP120, AHI1, ZNF136, CLHC1, DOK6, PRKCI, ZSCAN30, ASAH1, GABPB2, EPHX2,
BMI1, DMXL1, UBE3A, SYNE1, CTSO, VPS36, KLHDC2, GOLGA8N, GOLGB1, SUPT3H, SOS1, BEST1, CCDC144A, BLTP1, FAM76B, CPED1, CCDC91, CFAP44, RUNX2, UFL1, PRKAA1, BMS1P2, C10orf53, ZNF519, PAM,
FBXO32, SCAPER, CPLANE1, ABCA1, ACAP2, ZNF12, STEAP2, TMEM161B, TCEA1, SPIN3, PROS1, CCDC146, METTL6, TTC14, PUS7L, STXBP3, NPHP3, CEP350, SCAF8, GXYLT2, ARHGEF9, CAPN7, EFCAB6, CC2D2A, EFHC1,
VPS13B, BRAF, BLTP3B, URI1, MED13, TMEM220, DTWD2, ZFP28, TBC1D12, RGPD6, ZC3H6, CCDC7, ELMOD2, ZNF558, ALG11, TSC1, DYNC2LI1, SMIM14, BBX, HYDIN, GNAO1, ECM2, ZKSCAN8, ANKRD26, TTC3P1,
MED13L, CCDC122, CDC14B, MTND2P26, ZNF641, POLK, STXBP5, IFT38, UMAD1, XRN1, ZNF471, MTURN, CFH, ETFDH, ICA1L, VWA8, CCDC39, SOCS5, CCDC66, SECISBP2L, ZNF621, ZNF181, MAML2, EXOC6B, KCNT2,
BTAF1, PTER, POLR1HASP, SCAMP1, ZNF644, ANTXR1, UBR2, PGM5, CCDC171, MIA2, ZNF23, ABCA6, CHD9, ZNF638, TBX5, MAPDA, LRRC77P, CYLD, RAB11FIP2, CREB1, TMF1, KANSL1L, SYTL2, LPAR1, USP45
